Transcription factor: ZNF277 (zinc finger protein 277)
Species: Homo sapiens
Database: ChEA3 tissue library, heart
Content: genes co-expressed with the factor in samples of this tissue

Co-expressed genes (300):
ZNF607 ELP4 HERC5 SKINT1L RP11-458D21.5 PGGT1B TLR3 TATDN1 EIF5A2 BEND2 AC019109.1 ADAM5 P2RY10 IKBKGP1 RP11-424C20.2 ST20 TMCO5B ST8SIA1 DKK2 GPCPD1 ISLR2 SNX27 AC004381.6 RBM15 SLA2
SDE2 VAMP8 KRI1 GRPEL2 SNURF SLTM ADO ABCB6 KANSL3 TMCC2 C9orf78 ZNF397 VPS33A PEDS1 AGPAT5 MMD TBC1D15 PF4 PCF11 GUCY1B1 MTND4P35 CYP27A1 TEX264 PLA2G12A CBR1
CAPN15 GOSR1 LIG3 SARNP SAFB2 ACSL4 CASP3 TPST2 PRUNE1 SSH1 THOC2 PHTF2 SHROOM4 PRKCB MXD1 LACTB CISH TMOD3 TMEM170A C6orf62 CCDC92 PEAR1 ILF2 H2AC8 AP1S2
FOXP1 PPP2R2D DARS1 KPNA1 FAM20B UBE2A PNKD ANKRD12 SRP9 TSC22D3 PTK2 NMT1 PAPOLA STAT5B UBAC1 TMEM50A MAPK6 APLP1 NUP133 JARID2 REPS2 ATG2B ZFAND3 FYB1 KNL1
TRIM56 PCMTD1 ANKRD28 GNA12 RNASEK FRMD3 AKIRIN2 TSC22D4 NXF1 UBE3A KPNA6 PHACTR2 INPP5A ANO6 NRGN UBAP2L ANKRD52 NHLH2 CCNB3P1 TMEM123 PLXDC2 PHF3 STRN BRD4 SMC4
GSK3B MTSS2 DIAPH1 FTH1P2 PRKAR2B VASH1 CLASP1 PTPRJ CDC42BPB GNPTAB WBP4 SMARCA5 KMT2A FIS1 CMPK1 ARAP1 GSTO1 P3H1 CPE NCOA4 TRO ORAI2 PAQR5 ALOX12 ABHD5
SLC29A1 BRD3 TLR5 JAK1 TUBB1 MAVS RAD23B MTCO3P12 ATAD5 CNOT12 CTSZ H2AC6 F13A1 PIEZO1 SMG1 PPM1F ILK TAGLN2 ABLIM3 SERINC3 TAOK1 MGLL KDELR2 TGFB1 ABRAXAS1
HES7 MTND4P12 RPL23 KPNB1 ANKRD33B ZNF573 STIM1 HLA-DQB1 RUFY1 ARPC5 MMRN1 TLN1 IPO5 RPL13 RGS18 PRELID2 CHD4 NUGGC RP11-1023L17.1 ZNF225 ZNF790 LCORL STX17 ZNF570 RP5-994D16.11
TMC5 RP11-705C15.2 ZNF559-ZNF177 ALG14 SRGN RGS9 KRABD5 NAALADL2 RASGEF1B PUS7L MACROD2 METTL15 WDR70 GDPGP1 VWF SEPTIN7 CCR4 SPATA17 FOXP2 XKR4 ODAD1 ZNF554 ZNF876P RSRC1 RABGGTB
SYNE2 RP11-9J18.1 RP11-176H8.1 EML6 MCM9 WRN ZNF221 RP11-153M7.3 NSUN6 CCDC18 ANKRD44 DNAI4 ZNF595 ZNF283 CEP152 EFCAB13 CHM ZNF273 HDX EFCAB3 TTC21B GEMIN6 TULP4 USH2A ANKRD36C
PPEF2 INO80D MYO9A ZNF829 ZSCAN20 TMEM182 ZSCAN5A CCDC171 LPAR4 ACVR2A ZNF442 DENND6A RNF2 RPSAP16 FRG1HP LRRC74B DNAAF1 SMG1P1 ZNF235 HSD17B2 RP11-226E21.4 GPATCH2L RP11-308D16.2 BIRC6 ATAD2B
FAR2 PDP2 P2RX7 KIAA2012 MNAT1 ANKRD30BP2 ZNF717 PEA15 RP11-47I22.4 ZNF805 MED6 ZNF268 HERC1 CTB-20D2.1 RP11-98J23.2 ZNF569 LILRB4 LINC01347 GSTO2 RAB27B ZNF490 OR7E94P RP11-153I24.5 FAM204A PTPN7
